Set: perinuclear theca
Species: Homo sapiens
Database: Harmonizome dataset COMPARTMENTS Text-mining Protein Localization Evidence Scores
Description: A condensed cytoplasmic structure that covers the nucleus of mammalian spermatozoa except for a narrow zone around the insertion of the tail. It shows two distinct regions, a subacrosomal layer and, continuing caudally beyond the acrosomic system, the postacrosomal sheath. The perinuclear theca has been considered a cytoskeletal scaffold responsible for maintaining the overall architecture of the mature sperm head; however, recent studies indicate that the bulk of its constituent proteins are not traditional cytoskeletal proteins but rather a variety of cytosolic proteins. (Gene Ontology, GO_0033011)
Set type: cellular component
Association: protein-cellular component associations from automated text-mining of biomedical literature
Measurement: association by text-mining

Genes (101):
CCIN, FABP9, CYLC1, CYLC2, WBP2NL, CBLL2, KCNQ4, PPP1R12A, GOPC, WBP2, RAB2B, COL26A1, KPNA6, CALB2, EPHB2, MKRN1, LHX1, CNTN5, PMP2, CHRM3, RAB2A, HCN3, PDXP, KCNK4, KCNQ5,
ANAPC4, KCNK10, EPHB3, PAX8, PVALB, CRLF1, MKKS, WASF3, MEGF6, RAB3A, HNF1B, SLC17A7, GRM2, DDX4, H2BC26, H2BC18, H2BC5, H2BC9, NTRK2, H2BC7, H2BC4, H2BC1, ATP8A1, SYP, SIM1,
CPSF4, BSN, GOT2, KCNK2, LEO1, ADAMTS1, CALB1, ITM2B, ERG, SYN1, OTOF, PPARGC1B, HCN4, ABAT, PAX2, ADCY9, TNP2, HCN2, ARG2, TCF4, ZFY, HCN1, SIK1, UNC13A, MSH6,
GRM4, STAT4, EXOC7, CHAT, NOS1, SLC17A8, KRT5, GLI3, PDSS1, KLHL2, EFNB2, CALM3, CALM2, CALM1, GABBR1, ZNF135, FBN2, AMACR, PNMA2, PRM1, KCNA1, HSD11B2, PKD1P6, NPS, APBB1,
AHSG
